Gene list: SW480
Species: Homo sapiens
Database: Enrichr library ARCHS4 Cell-lines
Set type: genes most highly and specifically expressed in a cell line or tissue across uniformly processed public RNA-seq samples
Resource: http://amp.pharm.mssm.edu/archs4

Genes (2394):
AAMP, AANAT, AATF, ABAT, ABCB1, ABCB4, ABCC12, ABCC6P1, ABCC6P2, ABCC8, ABCD1, ABHD12B, ABHD6, ABI3, ABLIM1, ABLIM2, ABR, ABTB1, ABTB2, ABTB3, ACBD7, ACCS, ACKR3, ACMSD, ACOT4,
ACOT9, ACP5, ACR, ACSL6, ACSS1, ACSS2, ACTB, ACTBP1, ACTBP6, ACTBP7, ACTG1, ACTG1P15, ACTG1P16, ACTG1P19, ACTN1, ACTN4, ACTN4P1, ACTR5, ACTRT3, ACVR1B, ACY3, ADAM19, ADAM22, ADAMTS14, ADAMTS15,
ADAMTS17, ADAMTS19, ADAMTS7P4, ADAMTS8, ADAMTSL2, ADCY3, ADGRE2, ADGRE5, ADGRG2, ADGRG5, ADIPOR2, ADORA1, ADPRH, ADRA1B, ADRA1D, ADRA2C, AFAP1L1, AFAP1L2, AGMAT, AGPAT2, AHCY, AHSA1, AIF1L, AIFM2, AIMP2,
AKAP12, AKAP17BP, AKAP4, AKIRIN2, AKNAD1, AKR1C6P, AKR1E2, ALAS1, ALDH1A3, ALG1L1P, ALK, ALLC, ALOX12B, ALOX15B, ALOX5AP, ALOXE3, ALPG, ALPI, ALPK2, ALPL, ALPP, ALS2CL, AMH, AMPD3, ANK2,
ANKRD1, ANKRD20A10P, ANO1, ANO4, ANP32D, ANXA2, ANXA2P1, ANXA2P2, ANXA3, ANXA6, AOC1, AP1S2, AP5Z1, APCDD1, APEX2, APLN, APLNR, APMAP, APOBEC3B, APOBEC3F, APOBEC3G, APOBEC3H, APOE, AQP12A, AQP12B,
AQP5, ARAP3, ARC, ARF3, ARF4P2, ARG2, ARHGAP19-SLIT1, ARHGAP23, ARHGAP26, ARHGAP27, ARHGAP31, ARHGAP4, ARHGAP40, ARHGAP42P2, ARHGAP45, ARHGAP9, ARHGEF16, ARHGEF3, ARHGEF34P, ARHGEF35, ARHGEF4, ARHGEF5, ARID3C, ARID4A, ARL14EPL,
ARL4C, ARMC10P1, ARRB1, ARSLP1, ASAP2, ASB13, ASB2, ASB4, ASCL2, ASCL4, ASCL5, ASIC1, ASPHD1, ASPRV1, ASPSCR1, ASS1, ASTL, ASXL1, ATE1OSP, ATG101, ATL1, ATOX1, ATP12A, ATP1A1, ATP1A3,
ATP1B3, ATP1B3P1, ATP5F1CP1, ATP5MC1P4, ATP5MF-PTCD1, ATP6V1B2, ATP6V1G1P2, ATXN7L1, AURKB, AVEN, AVPR2, AXIN2, AZGP1, B3GALT5, B3GAT1, B3GNT3, B4GALNT3, B4GALT5, BACE2, BAIAP2L2, BAK1P2, BAMBI, BAP1, BATF, BCAM,
BCAN, BCAP31, BCL2L1, BCL2L15, BCL9L, BCORL1, BDH1, BDNF, BHLHA15, BHLHA9, BICDL1, BIK, BIRC7, BMAL1, BMAL2, BMP4, BMP7, BMS1P7, BNIP3P3, BNIP3P4, BOC, BPI, BRD7P2, BRI3, BRSK2,
BSNDP2, BTBD16, BTF3P15, BTF3P8, BTF3P9, BTG4, C11orf16, C13orf42, C1orf116, C1orf94, C1QBP, C1QTNF1, C1QTNF9B, C2CD4C, C2CD4D, C3AR1, CAB39L, CABP5, CABYR, CACHD1, CACNA1C, CACNA1E, CACNA1S, CACNA2D4, CACNG6,
CADM4, CALB1, CALCOCO1, CALHM1, CALHM2, CALHM3, CALML3, CALR3, CALY, CAMK2N2, CAMKV, CAMSAP3, CAPN5, CAPN6, CAPNS1, CAPNS2, CARD11, CARD9, CARMIL2, CARMIL3, CARNS1, CASS4, CASZ1, CATSPER1, CAVIN3,
CBLN1, CBX3P9, CCDC102A, CCDC116, CCDC120, CCDC185, CCDC188, CCDC3, CCDC33, CCDC42, CCDC51, CCDC69, CCDC86, CCDC87, CCDC92B, CCL11, CCL15, CCL24, CCL27, CCL7, CCM2L, CCND1, CCNJL, CCR1, CCR2,
CCR3, CCR7, CCT6P2, CCZ1, CD163L1, CD207, CD27, CD300C, CD4, CD79B, CD82, CD8A, CD8B, CD9, CD99, CDA, CDC20P1, CDC25B, CDC27P1, CDC42EP2, CDC42EP3, CDC42EP5, CDCA7L, CDCP1, CDH11,
CDH13, CDH23, CDHR3, CDK15, CDK4, CDK5R2, CDK8, CDKN1C, CDKN2B, CDRT15L2, CDX1, CDX2, CEACAM21, CELSR3, CENPO, CENPV, CEP72, CERK, CERS1, CES5A, CFAP100, CFAP184, CFAP61, CGB3, CGB7,
CGREF1, CHGA, CHGB, CHI3L1, CHMP4B, CHN1, CHPF, CHRM4, CHRNA10, CHRNA3, CHRNB1, CHRND, CHST1, CHST11, CHST13, CILP2, CIMAP2, CITED1, CKM, CKMT2, CKS1BP3, CLC, CLDN11, CLDN3, CLDN4,
CLIC5, CLIP2, CLNS1AP1, CLRN3, CLSTN2, CLTA, CLUH, CMAS, CMTM7, CMTM8, CNKSR1, CNN2, CNN2P1, CNN2P4, CNN2P6, CNPY1, CNPY4, CNTFR, COBL, COL13A1, COL16A1, COL18A1, COL20A1, COL26A1, COL5A3,
COL8A2, COL9A3, COLEC11, CORO2B, COTL1, COX20P2, COX6A1P2, COX6CP13, COX7A2P1, CPA2, CPA5, CPLX2, CPNE9, CPXM1, CPZ, CRABP2, CRACD, CRACR2A, CRB2, CRIPTOP7, CRK, CRMP1, CRTAC1, CRYBA2, CRYBA4,
CRYBB1, CRYBB2, CRYBG2, CRYGN, CSF2, CSNK2A3, CST1, CST2, CST3, CST4, CST5, CST7, CST9, CTAGE4, CTAGE8, CTBP2P4, CTBP2P6, CTDNEP1, CTDSPL, CTNNA1, CTNNA1P1, CTNNB1, CTNNBL1, CTNS, CTSA,
CTSB, CTSG, CTSZ, CTXN3, CUEDC1, CX3CL1, CXCL14, CXCL6, CXCR1, CXCR4, CXCR6, CXXC5, CYB5B, CYB5D1, CYBRD1, CYCSP20, CYCSP25, CYCSP45, CYCSP6, CYP1A1, CYP24A1, CYP26A1, CYP27A1, CYP2S1, CYP2T3P,
CYP39A1, CYP3A7, CYP51A1P2, CYS1, CYTH3, DACH1, DACT1, DAP3P2, DAPL1, DBH, DBNDD2, DBX1, DCAF8L1, DCLK1, DCT, DCUN1D3, DDAH2, DDB1, DDIAS, DDN, DDX10, DDX12P, DDX27, DEFB134, DENND2B,
DEPDC7, DES, DGAT2L6, DGKG, DGKZP1, DHRS2, DHRS7B, DHX33, DIO3, DIRAS2, DISP3, DKC1, DKK3, DKK4, DLG1, DLGAP3, DLL1, DLL3, DLX3, DLX4, DLX6, DMKN, DNAAF19, DNAAF5, DNAH10,
DNAH12, DNAH3, DNAI1, DNAI3, DNAJA4, DNAJB6, DNM3, DNMBP, DNTTIP1, DOCK9, DOK4, DOK7, DPEP1, DPRX, DPRXP2, DPYSL3, DPYSL5, DRC1, DRD2, DSG4, DTX3, DTX4, DUSP15, DUSP2, DUSP4,
DUSP5, DUSP6, DUXAP2, EBF4, EBI3, ECEL1, ECSCR, EDA, EDAR, EDARADD, EDN3, EEF1A1, EEF1A1P26, EEF1B2P6, EEPD1, EFNB1, EFNB3, EGR3, EGR4, EHD4, EI24P4, EIF3B, EIF3C, EIF4A1, EIF4A1P1,
EIF4A1P7, EIF4A1P8, EIF4A1P9, EIF5A, EIF5A2, ELAC2, ELAVL2, ELFN1, ELK2BP, EMILIN2, EMP1, EMP3, EMX2, EN2, ENC1, ENDOD1, ENDOU, ENHO, ENO1P1, ENO1P4, ENO2, ENPP4, ENPP7P9, ENTPD8, ENTR1P1,
ENTREP1, ENTREP2, EOMES, EPB41L4A, EPDR1, EPHA10, EPHA2, EPHA4, EPHA8, EPHB3, EPHB6, EPHX4, EPS8L2, EPS8L3, ERC2, ERICH2, ERICH5, ERVMER34-1, ESM1, ESPL1, ESPNP, ETS1, ETV3, ETV3L, ETV4,
ETV5, ETV7, EVA1C, EVPL, EVX1, EVX2, F10, F13A1, F8A1, FABP3, FABP5P7, FAM111B, FAM131B, FAM151A, FAM156A, FAM156B, FAM163B, FAM167A, FAM171B, FAM185BP, FAM187A, FAM187B2P, FAM222A, FAM3C2P, FAM43A,
FAM43B, FAM53A, FANCG, FASLG, FASTKD4, FBL, FBLL1, FBN3, FBP2, FBXL16, FBXO17, FBXO27, FBXO36P1, FBXO41, FBXW10B, FCER1G, FCGRT, FCMR, FDX1P1, FERMT1, FGD5, FGF17, FGF18, FGF19, FGF20,
FGF21, FGF3, FGF6, FGF9, FGR, FHOD3, FIBCD1, FIGNL2, FKBP11, FKBP4, FKBP4P2, FLG, FLII, FLNA, FMNL3, FMOD, FNDC11, FOLR1, FOSL1, FOXA2, FOXF2, FOXG1, FOXJ2, FOXL1, FOXL2,
FOXL2NB, FOXM1, FOXO3B, FOXO6, FOXQ1, FRG2EP, FRMD5, FRMD8, FRMPD1, FSD1, FTH1P15, FTH1P23, FUCA1, FUNDC2P4, FUT1, FUT4, FXYD6, FYN, FZD10, FZD9, GABARAPL1, GABARAPL3, GABRA3, GABRP, GABRQ,
GAD1, GADD45G, GAL, GAL3ST2, GALNT18, GALNT6, GALNT9, GALR2, GAP43, GAPDH, GAPDHP46, GAPDHP52, GAPDHS, GAR1, GARIN1B, GARIN2, GARIN5A, GARRE1, GAST, GBX1, GBX2, GDF1, GEMIN4, GET1P1, GET4,
GFRA3, GGH, GGT5, GIGYF1, GIP, GJA3, GJB1, GJB2, GJB3, GJB4, GJC2, GLB1L2, GLI2, GLI3, GLOD4, GLRX, GLRXP3, GLS2, GMCL1P2, GMFG, GNAI2, GNAL, GNAO1, GNG2, GNGT2,
GNPDA1, GOLGA6A, GOLGA6B, GOLGA6D, GOLGA7B, GOLGA8IP, GOLT1A, GPA33, GPAA1P1, GPAA1P2, GPC1, GPC4, GPI, GPR119, GPR132, GPR137B, GPR142, GPR143, GPR153, GPR155, GPR162, GPR17, GPR19, GPR25, GPR3,
GPR35, GPR55, GPR62, GPRC5C, GPSM3, GPX5, GPX7, GRAP, GRAPL, GRIA1, GRID1, GRIK4, GRIN2B, GRIN2D, GRIP2, GRK1, GRM8, GRWD1, GSX1, GTF3A, GYG2, GZMA, GZMB, GZMH, H2AZP5,
HAO2, HAP1, HARS1, HAS3, HASPIN, HAUS6P3, HAVCR2, HCG22, HCG4B, HCG4P5, HCG4P7, HCN2, HCN4, HCST, HECW1, HENMT1, HEPHL1, HES6, HES7, HEY2, HEYL, HHLA1, HHLA2, HIP1, HK2P1,
HKDC1, HLA-K, HMGA1, HMGA1P1, HMGA1P5, HMGA1P8, HMGA2, HMGB1P10, HMGB1P20, HMGB1P28, HMGB1P31, HMGB1P41, HMGB2P1, HMGB3P20, HMGB3P24, HMGB3P26, HMGB3P31, HMGN1P11, HMGN1P17, HMGN1P28, HMGN1P36, HMGN2P3, HMGN2P31, HMGN2P5, HMGN2P6,
HMX3, HNF1A, HNF4A, HNRNPA1P20, HNRNPA1P26, HNRNPA1P38, HNRNPA1P57, HNRNPA1P60, HNRNPA1P64, HNRNPA1P72, HNRNPA3P1, HNRNPCL2, HNRNPUP1, HOXA1, HOXA10, HOXA11, HOXA6, HOXA7, HOXA9, HOXB13, HOXB3, HOXB4, HOXB5, HOXB6, HOXB7,
HOXB8, HOXB9, HOXC10, HOXC11, HOXC5, HOXC6, HOXC8, HOXD10, HOXD13, HOXD4, HOXD8, HOXD9, HPCAL4, HPDL, HPGD, HRH3, HRNR, HSD11B1, HSD3B1, HSD3BP2, HSP90AA1, HSPA12A, HSPA2, HSPA8, HSPA8P16,
HSPA8P6, HSPB1P1, HSPB1P2, HSPD1, HSPD1P5, HSPE1P16, HSPE1P3, HSPH1, HTATSF1P2, HTR3C, HTRA3, HUNK, ICAM1, ICAM5, IDH3B, IER3, IFITM1, IFITM2, IFITM3, IFITM9P, IFNA20P, IFNL3P1, IFRD1, IGDCC4, IGFBP2,
IGFBP3, IGFBP4, IGFBP6, IGFBP7, IGFBPL1, IGFL1, IGFL1P1, IGFL2, IGFL3, IGSF21, IGSF22, IGSF9B, IKBKE, IL10, IL17C, IL17RD, IL19, IL1RAPL1, IL20RA, IL23A, IL24, IL27RA, IL2RB, IL2RG, IL31RA,
IL34, IL36R, IL4I1, ILDR2, IMPDH1P11, INAVA, INCA1, INF2, INHBB, INPP5D, INPP5K, IP6K3, IPMKP1, IPO7, IPO7P2, IQCJ-SCHIP1, IQGAP2, IQSEC3, IRAG1, IRAK1, IRF1, IRF3, IRF6, IRF8, IRS2,
IRX2, ISCA1P1, ISCA1P4, ISL1, ISLR, ISM1, ISM2, ISY1-RAB43, ITGA1, ITGA3, ITGA6, ITGA7, ITGB4, ITGB5, ITPKA, ITPKB, ITPRIPL1, JADE2, JAKMIP1, JAKMIP3, JPH2, JPH3, KCNA2, KCNE2, KCNE3,
KCNH4, KCNH8, KCNJ1, KCNJ10, KCNJ12, KCNJ4, KCNJ5, KCNJ8, KCNK13, KCNMA1, KCNN4, KCNQ2, KCTD14, KDM7A, KHDRBS3, KHK, KIAA1755, KIF17, KIF1A, KIF1C, KIF26A, KIF26B, KISS1, KIZ, KL,
KLF14, KLF5, KLHDC7A, KLHL25, KLHL29, KLHL30, KLHL5, KLK1, KLK10, KLK14, KLK3, KLK6, KLK7, KLK8, KLRG2, KRAS, KREMEN2, KRT13, KRT16P6, KRT17P4, KRT18, KRT18P1, KRT18P10, KRT18P11, KRT18P13,
KRT18P14, KRT18P16, KRT18P17, KRT18P18, KRT18P19, KRT18P2, KRT18P21, KRT18P23, KRT18P24, KRT18P25, KRT18P27, KRT18P28, KRT18P29, KRT18P3, KRT18P33, KRT18P34, KRT18P35, KRT18P36, KRT18P37, KRT18P38, KRT18P39, KRT18P40, KRT18P41, KRT18P45, KRT18P47,
KRT18P48, KRT18P49, KRT18P50, KRT18P51, KRT18P54, KRT18P55, KRT18P60, KRT18P64, KRT18P65, KRT18P66, KRT18P67, KRT18P68, KRT18P7, KRT18P8, KRT18P9, KRT2, KRT23, KRT3, KRT31, KRT32, KRT35, KRT36, KRT37, KRT38, KRT39,
KRT4, KRT40, KRT41P, KRT43P, KRT5, KRT6A, KRT6B, KRT71, KRT72, KRT74, KRT75, KRT77, KRT79, KRT8, KRT80, KRT81, KRT83, KRT84, KRT85, KRT86, KRT89P, KRT8P10, KRT8P11, KRT8P12, KRT8P13,
KRT8P14, KRT8P17, KRT8P19, KRT8P2, KRT8P20, KRT8P21, KRT8P22, KRT8P23, KRT8P25, KRT8P3, KRT8P30, KRT8P31, KRT8P32, KRT8P35, KRT8P36, KRT8P37, KRT8P38, KRT8P44, KRT8P45, KRT8P48, KRT8P49, KRT8P5, KRT8P51, KRT8P7, KRT8P8,
KRT8P9, KRTAP19-5, KRTAP2-1, KRTAP2-3, KRTAP3-1, KRTAP3-2, KRTAP3-3, KRTAP4-1, KRTAP4-9, KRTAP5-4, KRTAP5-6, L1CAM, LAG3, LALBA, LAMB3, LAMC2, LAMP1, LAMP3, LAMP5, LAPTM5, LASP1, LAT, LBH, LBX1, LBX2,
LCK, LCN1, LCN10, LCNL1, LDC1P, LDHAP1, LDHAP5, LDHBP2, LDLRAD3, LEF1, LEMD1, LGALS3, LGALS7, LGALS7B, LGR6, LHB, LHFPL1, LHFPL6, LHX1, LHX3, LHX5, LHX6, LIF, LILRA3, LIMK1,
LIMS1, LIMS2, LIMS3, LIMS4, LIN28A, LINC00674, LIPE, LIX1, LMBR1, LMO2, LONRF3, LOXL3, LOXL4, LPAR5, LPCAT2, LRCH1, LRCH4, LRCOL1, LRFN4, LRIG1, LRIT1, LRP4, LRRC10B, LRRC34, LRRC37A16P,
LRRC37A6P, LRRC55, LRRC56, LRRC61, LRRIQ4, LRRK1, LRRN4, LRRTM1, LRTM2, LRWD1, LSR, LTA, LTB, LTK, LY6G6C, LY6G6D, LY6G6E, LY6G6F, LYNX1, LYPD5, LYRM1, LYZL6, LZTS1, M6PR, MAB21L4,
MAFG, MAGEB17, MAGEB6, MALL, MALT1, MAMDC2, MAMLD1, MANSC4, MAOB, MAP1LC3B2, MAP2K3, MAP3K8, MAP6, MAP6D1, MAP7D2, MAPRE1, MARCHF4, MATCAP2, MC5R, MCEMP1, MCHR1, MCM7, MCOLN2, MCOLN3, MDFI,
ME3, MED21, MEGF6, MEI1, MEIS3, MEPCE, MEST, MESTP1, METTL16, METTL27, METTL9, MEX3A, MFAP2, MFSD2A, MFSD6L, MGAT5, MIA, MID2, MIP, MIPEPP3, MIR1915HG, MISP, MKRN6P, MLN, MMP14,
MMP19, MMP20, MNX1, MORN5, MOSPD1, MPP4, MPP7, MPZL2, MRGPRE, MRGPRF, MRGPRG, MRM2, MRM3, MROH5, MRPL35P2, MRPS6, MS4A15, MSI2, MSLN, MSLNL, MSMP, MSN, MST1R, MSX1, MSX2,
MT1A, MT1E, MT1F, MT3, MTNR1A, MTSS1, MUC12, MUC13, MUC16, MUC2, MUCL1, MUCL3, MYBBP1A, MYBPC2, MYBPH, MYC, MYCN, MYEOV, MYG1, MYH14, MYH2, MYH4, MYH7, MYH7B, MYL11,
MYL12AP1, MYL2, MYL3, MYL9, MYLK2, MYMK, MYO10, MYO15B, MYO1A, MYO1C, MYO1D, MYO1F, MYO7B, NACA4P, NACAD, NACAP2, NACAP8, NAGS, NAMPTP1, NANOGP1, NANOS2, NAT16, NAT2, NATD1, NAV2,
NBL1, NBPF4, NBPF6, NCAPD2, NCF2, NCKAP5L, NCOR1P1, NCR2, NCR3, NDP, NDUFAF4P3, NEBL, NECTIN1, NELL2, NES, NEURL3, NFE2L3, NFKBIB, NGFR, NHERF4, NHLRC1, NIBAN2, NID1, NIP7P2, NIPAL4,
NKAIN1, NKAIN3, NKD1, NKD2, NKPD1, NKX3-2, NLK, NLRP11, NMNAT2, NMNAT3, NOC2LP1, NOD2, NOL8P1, NOP16, NOP2, NOTUM, NOXO1, NPAS1, NPC2, NPHS1, NPIPB1P, NPM1, NPM1P22, NPM1P38, NPM1P42,
NPM1P47, NPM1P48, NPM1P5, NPM1P51, NPM2, NPPB, NPPC, NPTX2, NR1D1, NRAP, NRARP, NRG2, NRGN, NRN1, NSMF, NSUN7, NT5C3AP1, NT5M, NTF3, NTM, NTN1, NTNG2, NTRK2, NTSR1, NUAK1,
NUDT14, NUDT15, NUDT4B, NUDT4P2, NUP88, NXN, NXPE2, NXPH3, NXT1, OAS2, OBSL1, OCM, ODC1, OGDH, OGDHL, OLFM1, OLIG1, OLR1, OMP, OPTN, OR10V2P, OR10Y1P, OR2A1, OR2A20P, OR2AG2,
OR2I1, OR7E108P, OR7E163P, OR7E18P, OR7E19P, OR7E38P, OR7E99P, OR7H1P, OSBPL3, OSER1, OSTF1P1, OTOG, OTOP1, OTULINL, OVOL3, OXCT2, OXCT2P1, OXGR1, OXR1, P2RX5, P2RX6, PABIR2, PADI1, PADI3, PAEP,
PAFAH1B1, PALD1, PALM2AKAP2, PARP4P2, PARVA, PARVB, PASD1, PATL1, PAX2, PAX6, PAX8, PBX4, PCDH1, PCDHGC3, PCMTD1P3, PCNAP4, PCOLCE2, PCOTH, PCP4, PCSK1N, PDAP1, PDCD1, PDCD2L, PDCL3P3, PDE2A,
PDE4D, PDE8A, PDE9A, PDGFA, PDGFB, PDGFRB, PDLIM4, PDP1, PDRG1, PDX1, PDZD2, PDZD4, PDZRN3, PELP1, PEPD, PERP, PEX5, PFAS, PFN1, PFN1P11, PGC, PHB1P1, PHB1P20, PHC1P1, PHC2,
PHF23, PHF24, PHLDB1, PHLDB2, PIK3AP1, PIK3R5, PIK3R6, PIMREG, PIP5K1B, PITPNA, PIWIL1, PIWIL4, PJA1, PKIG, PKM, PKP1, PKP2, PLA2G2E, PLA2G4D, PLB1, PLBD1, PLCD3, PLEK, PLEK2, PLEKHA4,
PLEKHA6, PLEKHB1, PLEKHB2, PLOD3, PLP2, PLPPR4, PLTP, PMEL, PMP22, PMS2P2, PMS2P6, PNLIPRP2, PNMA2, PNMA6B, PNMT, PNPLA7, PODXL, POLD2P1, POLR1B, POLR1G, POLR2A, POLR2J4, PORCN, POU3F1, POU3F3,
PPARD, PPFIBP1, PPIA, PPIAL4C, PPIAP23, PPIAP3, PPIAP9, PPL, PPM1G, PPME1, PPP1CA, PPP1R14C, PPP1R14D, PPP1R15A, PPP1R2, PPP1R2B, PPP1R2C, PPP1R2P2, PPP1R2P6, PPP2R2C, PPP2R2DP1, PRAC2, PRAP1, PRB3, PRDM1,
PRDM12, PRDX2P2, PREB, PRELID1, PRELID1P1, PRF1, PRKACG, PRKAR1B, PRKCD, PRKCG, PRKCQ, PRL, PRMT1, PROX1, PRPF19, PRPF8, PRR18, PRR20A, PRR20B, PRR20C, PRR20D, PRR20E, PRR30, PRR5L, PRR9,
PRRT4, PRSS22, PRSS3, PRSS33, PRSS35, PRSS36, PRSS41, PRTN3, PSAPL1, PSD2, PSG1, PSG10P, PSG5, PSG6, PSG7, PSG8, PSG9, PSMA2P3, PSMC4, PSMD2, PSORS1C1, PSPC1P2, PTCH1, PTDSS2, PTH1R,
PTK6, PTMS, PTP4A3, PTPN1, PTPN20CP, PTPN6, PTPRE, PTPRJ, PTPRN2, PTPRZ1, PTTG1IP, PVRIG, PXK, PYY2, QPCT, R3HDML, RAB17, RAB20, RAB36, RAB39A, RAB39B, RAB3B, RAB3IL1, RAB41, RAB42,
RAB43P1, RAB9B, RAC1P5, RAD21L1, RAE1, RAET1K, RAI2, RALY, RAMP1, RANGRF, RANP1, RAP1GAP2, RAPGEF3, RAPGEF4, RARRES2, RARS1P1, RASA3, RASD2, RASGEF1C, RASGRF1, RASGRP3, RASL10B, RASL11B, RASSF10, RASSF8,
RBM20, RBM38, RBMXP2, RBP7, RBPJL, RCAN2, RCN1, RCN1P1, RDH5, REG1A, REG3G, RELB, RELL2, REP15, RERE, RFESDP1, RFLNB, RFPL4A, RFPL4AL1, RGCC, RGL1, RGPD3, RHBDF1P1, RHBDF2, RHBDL3,
RHEBL1, RHOF, RIBC2, RIMBP2, RIMKLA, RIN3, RIPK3, RLBP1, RNASE1, RNASE6, RNF103-CHMP3, RNF167, RNF212, RNF216, RNF216P1, RNF43, RNF44, ROR2, RORA, RPA1, RPA4, RPH3AL, RPIA, RPL12P14, RPL12P26,
RPL13AP20, RPL21P133, RPL21P136, RPL21P67, RPL23AP59, RPL23AP69, RPL23AP96, RPL24P7, RPL26P3, RPL27AP, RPL29P30, RPL31P56, RPL32P33, RPL36AP15, RPL36AP40, RPL36P4, RPL7AP57, RPL7AP58, RPL7AP73, RPL7L1P11, RPL9P31, RPL9P7, RPLP1P6, RPP25, RPS12P31,
RPS12P5, RPS15AP1, RPS15AP36, RPS16, RPS20P35, RPS20P5, RPS23P9, RPS27P27, RPS3AP33, RPS7P12, RPS7P14, RPSAP46, RPSAP70, RPSAP71, RRAGD, RRN3P2, RRP1B, RSU1P1, RTKN, RTL5, RTN2, RTP3, RUNDC3A, RUNX2, RUNX3,
RWDD4P2, RYR1, S100A11, S100A2, S100A3, S100A4, S100A5, S1PR5, SAA1, SAA2, SAA2-SAA4, SACK1D, SACK1F, SACK1G, SAE1, SAMD10, SAMHD1, SAP130, SAP18P2, SARDH, SBK3, SCARA3, SCGB3A2, SCML1, SCML2P1,
SCN4A, SCN4B, SCN5A, SCN8A, SCRN1, SCRT1, SDAD1P2, SDC3, SDC4, SDK1, SDR16C5, SEC14L1, SEC14L4, SEH1L, SELPLG, SEMA3B, SEPTIN10P1, SEPTIN3, SEPTIN4, SERINC2, SERINC5, SERP2, SERPINA1, SERPINA2, SERPINB8,
SERPINE1, SERPINH1, SFN, SFRP5, SFXN3, SH2D4A, SH2D5, SH3BP1, SH3GL1P3, SH3KBP1, SH3RF2, SH3RF3, SH3TC1, SH3TC2, SHBG, SHF, SHH, SHMT2, SHPK, SHROOM2, SHROOM3, SHROOM4, SIGLEC6, SIGMAR1, SIRPA,
SIRPAP1, SKAP1, SKP1P1, SLA, SLAMF8, SLC13A3, SLC16A1, SLC16A2, SLC16A3, SLC16A5, SLC16A6, SLC17A9, SLC1A2, SLC1A3, SLC1A5, SLC24A3, SLC25A13, SLC25A24P1, SLC25A24P2, SLC25A3P1, SLC25A5P1, SLC25A5P5, SLC26A10P, SLC2A1, SLC2A14,
SLC2A3, SLC2A6, SLC30A10, SLC30A3, SLC34A1, SLC35C1, SLC35D2, SLC35D3, SLC35G2, SLC38A5, SLC38A8, SLC39A13, SLC3A2, SLC46A3, SLC48A1, SLC4A11, SLC4A3, SLC4A8, SLC52A3, SLC5A10, SLC5A3, SLC5A6, SLC66A1LP, SLC6A12, SLC6A18,
SLC6A7, SLC7A10, SLC7A4, SLC7A5, SLC7A6, SLC7A7, SLC7A8, SLC8A2, SLC9A3, SLC9C2, SLCO4A1, SLCO6A1, SLIT1, SMCO2, SMIM10, SMIM10L2B, SMIM21, SMKR1, SMTNL2, SNAP25, SNPH, SNRPCP2, SNRPEP4, SNRPEP5, SNRPFP1,
SNRPGP2, SNTB1, SNX8, SOD1P3, SORBS1, SOWAHA, SOX1, SOX13, SOX14, SOX2, SOX30, SOX8, SP5, SP6, SP9, SPAG11B, SPANXA1, SPANXA2, SPANXB1, SPANXD, SPANXN3, SPANXN5, SPATA12, SPATA13, SPATA25,
SPDYE12, SPDYE17, SPEF1, SPIN3, SPINT2, SPNS2, SPNS3, SPRED2, SPRY4, SPTB, SPTBN5, SPTLC1P1, SPX, SQSTM1, SRGAP2, SRP9P1, SRPX, SSC4D, SSTR5, SSX7, ST14, STAMBPL1, STK10, STK24, STK32C,
STK38L, STK4, STMN3, STOML2, STOML3, STOX1, STRA6, STT3B, STX11, STX3, STXBP1, STXBP6, SUCLA2P1, SUGCT, SULF2, SUPT5H, SUSD4, SV2A, SWAP70, SYK, SYMPK, SYN1, SYNE3, SYNGR4, SYPL2,
SYS1, SYS1-DBNDD2, SYT1, TAF6, TAPBPL, TAS2R38, TAX1BP3, TBC1D3P7, TBX20, TBX3, TBXT, TCF7, TCF7L1, TCHH, TCN2, TCOF1, TEAD4, TECRP1, TECTA, TENM2, TENT5B, TEX10, TEX19, TFCP2L1, TFDP1,
TFF2, TFPT, TG, TGFA, TGFB1I1, TGFBRAP1, TGM2, TH, THAP12P8, THNSL2, THSD1, TIAM1, TIGD4, TIMCC, TIMP2, TIMP4, TINAGL1, TJP2, TLDC2, TLE3, TLL2, TLR4, TLX1, TM4SF19, TM4SF5,
TM6SF2, TM7SF3, TMA16P1, TMC8, TMCC2, TMEM102, TMEM120A, TMEM121B, TMEM125, TMEM132C, TMEM132E, TMEM139, TMEM147, TMEM151A, TMEM151B, TMEM163, TMEM169, TMEM176A, TMEM176B, TMEM198, TMEM204, TMEM278, TMEM45B, TMEM47, TMEM51,
TMEM52B, TMEM86A, TMEM92, TMIE, TMPRSS5, TMSB10, TMSB15B, TMT1B, TMX2-CTNND1, TNFAIP2, TNFRSF10A, TNFRSF10D, TNFRSF11B, TNFRSF18, TNFRSF19, TNFRSF1B, TNFRSF6B, TNFRSF8, TNFRSF9, TNFSF12, TNFSF12-TNFSF13, TNFSF13, TNIP1, TNK1, TNK2,
TNMD, TNNC1, TNNT2, TNP1, TNS2, TNS4, TOMM34, TOMM40, TOP3A, TOR4A, TOX2, TP53, TP53TG3D, TP73, TPBGL, TPD52L1, TPD52L2, TPSAB1, TPSD1, TPSP2, TRABD2B, TRAPPC1, TRARG1, TRBC2, TRBJ2-2P,
TRBV30, TRBV8-2, TRDC, TREH, TREM2, TREML2, TREML3P, TREX1, TRIB1, TRIB2, TRIM10, TRIM15, TRIM16, TRIM29, TRIM47, TRIM48, TRIM51BP, TRIM63, TRIM7, TRIM71, TRIM80P, TRIM9, TRMT61A, TRPM2, TRPV2,
TRPV4, TSC22D1, TSPAN2, TSPAN33, TSPAN4, TSPAN5, TSPAN9, TSPEAR, TSPOAP1, TSR1, TSR2, TSSK1A, TTBK1, TTC29, TTC9, TTC9B, TTLL4, TTPA, TTYH3, TUBA1B, TUBA1C, TUBA4A, TUBB2A, TUBB2B, TUBB2BP1,
TUBB4B, TUBB6, TUBB8P6, TUBBP6, TUSC2, TVP23C-CDRT4, TWF1P1, TXNRD3, UAP1L1, UBAC2, UBE2C, UBE2U, UBTD1, UBXN10, UCN2, UGT1A2P, UGT1A3, UGT1A4, UGT1A5, UGT1A6, ULBP3, ULK4, UNC13A, UNC13D, UNC5A,
UPK3BP1, URAD, UROC1, USH1C, USP11, USP17L14P, USP28, USP4, UTP14A, UTP4, UTS2R, VAMP1, VAMP5, VASP, VAT1L, VCP, VDAC1P1, VDR, VGF, VIL1, VIPR1, VLDLR, VMO1, VN1R96P, VOPP1,
VSIG8, VSIR, VSTM1, VWA2, VWA5B2, WASF3, WBP11, WBP1LP2, WDR45BP1, WDR81, WFDC10A, WFDC10B, WFDC13, WFDC2, WFDC3, WFS1, WLS, WNT1, WNT10A, WNT11, WNT16, WNT5A, WNT5B, WNT6, WNT7A,
WNT9A, WRAP53, WT1, WWC1, XCR1, XIRP1, XKR7, XKRX, XPNPEP2, XRN2, YBX1P1, YBX2, YBX3, YBX3P1, YKT6, YWHAB, YWHAE, YWHAEP1, YWHAQ, ZAP70, ZBED10P, ZBED2, ZBTB45P1, ZBTB45P2, ZBTB46,
ZBTB7C, ZC3H11B, ZC3HAV1L, ZCCHC12, ZCCHC18, ZDHHC22, ZDHHC23, ZDHHC5, ZDHHC9, ZFP28, ZFP3, ZFP36L1, ZMYND15, ZNF285BP, ZNF322P1, ZNF384, ZNF385A, ZNF385C, ZNF470, ZNF488, ZNF492, ZNF502, ZNF511-PRAP1, ZNF607, ZNF608,
ZNF625-ZNF20, ZNF69, ZNF703, ZNF704, ZNF705A, ZNF763, ZNF781, ZNF815P, ZNF816-ZNF321P, ZNF831, ZNF849P, ZNF853, ZNF860, ZNF878, ZNRF3, ZP1, ZP4, ZSWIM3, ZYX
